Organism: Drosophila melanogaster
Source: Alliance of Genome Resources curated wild-type expression

Genes expressed here (6):
- ara (araucan): (embryonic stage 15, immunohistochemistry) PMID:21811416
- nau (nautilus): (embryonic stage 11, immunohistochemistry) PMID:22200594
- slou (slouch): (embryonic stage 11, immunohistochemistry) PMID:22200594; (embryonic stage 15, immunohistochemistry) PMID:22200594; 1 more
- Poxm (Pox meso): (embryonic stage 16, in situ reporter) PMID:17942482; (embryonic stage 11, immunohistochemistry) PMID:22200594
- caup (caupolican): (embryonic stage 15, immunohistochemistry) PMID:21811416
- kn (knot): (embryonic stage 11, in situ reporter) PMID:22200594; (embryonic stage 11, immunohistochemistry) PMID:22200594

Further genes annotated to more specific terms (5):
- ko (knockout)
- mspo (M-spondin)
- Mp20 (Muscle protein 20)
- Con (Connectin)
- Pax (Paxillin)

Structure: dorsal transverse muscle cell
Any muscle cell (FBbt:00005074) that is part of some dorsal transverse muscle (FBbt:00058304).
Identifier: FBbt:00000471
Synonyms: DT1 muscle cell
Parent terms: is a transverse muscle cell; part of dorsal transverse muscle
Child terms with annotated genes: muscle cell of A1-7 dorsal transverse muscle 1 (7)
